phosphatase binding (GO:0019902)
Caenorhabditis elegans, WormEnrichr library GO Molecular Function GeneRIF

Set type: genes linked to the term through PubMed papers that mention both

Genes (49):
aex-3, air-1, air-2, bpnt-1, cdc-37, ced-12, ced-5, ceh-34, ces-1, crh-1, crtc-1, daf-16, dlk-1, eya-1, fem-1, fem-2, fem-3, gmeb-1, gsp-2, hsp-90, lab-1, lem-4, let-502, let-92, memi-1,
mex-5, mig-14, mlc-4, mpk-1, mpz-1, mtm-1, mtm-6, mtm-9, ndx-2, nhx-2, paxt-1, pbo-1, pmk-1, pph-5, rab-3, rhgf-2, rnt-1, rpm-1, skn-1, ssup-72, unc-51, vrk-1, wip-1, xrn-2
